Organism: Caenorhabditis elegans
Source: Alliance of Genome Resources disease annotations
Evidence codes: IEA electronic annotation

Associated genes (16):
- cah-3 (Putative carbonic anhydrase 3): implicated via orthology, IEA based on CA1 (Hsa), CA2 (Hsa)
- cah-5 (Putative carbonic anhydrase 5): implicated via orthology, IEA based on CA1 (Hsa), CA2 (Hsa)
- cah-6 (Carbonic anhydrase): implicated via orthology, IEA based on CA1 (Hsa), CA2 (Hsa)
- cbs-1 (Cystathionine beta-synthase cbs-1): marker via orthology, IEA based on Cbs (Rno)
- cbs-2 (Putative cystathionine beta-synthase cbs-2): marker via orthology, IEA based on Cbs (Rno)
- clec-150 (C-type lectin domain-containing protein): marker via orthology, IEA based on Reg1a (Rno)
- clec-83 (C-type lectin domain-containing protein): marker via orthology, IEA based on Reg1a (Rno)
- clec-86 (C-type lectin domain-containing protein): marker via orthology, IEA based on REG1A (Hsa), Reg3b (Rno) | implicated via orthology, IEA based on Reg3b (Rno)
- glb-14 (Globin domain-containing protein): marker via orthology, IEA based on Cygb (Rno)
- glb-34 (Globin domain-containing protein): marker via orthology, IEA based on Cygb (Rno)
- ptc-1 (Protein patched homolog 1;SSD domain-containing protein): marker via orthology, IEA based on Ptch1 (Rno)
- ptc-3 (Protein patched homolog 3): marker via orthology, IEA based on Ptch1 (Rno)
- spat-3 (E3 ubiquitin-protein ligase RING2 homolog spat-3): marker via orthology, IEA based on RNF2 (Hsa)
- tra-1 (Sex-determining transformer protein 1): marker via orthology, IEA based on Gli1 (Rno)
- try-3 (Peptidase S1 domain-containing protein): implicated via orthology, IEA based on PRSS1 (Hsa), PRSS2 (Hsa), Prss3b (Mmu); IEA based on CTRC (Hsa)
- Y38H6C.8 (C-type lectin domain-containing protein): implicated via orthology, IEA based on Reg3b (Rno) | marker via orthology, IEA based on REG1A (Hsa), Reg1a (Rno), Reg3b (Rno)

Disease: chronic pancreatitis
A pancreatitis that is characterized by long-term inflamation of the pancreas.
Identifier: DOID:0051065
Parent terms: is a pancreatitis
Child terms with annotated genes: autoimmune pancreatitis (3)
